GATSL2
Homo sapiens, miEAA, NPInter mature

microRNAs (13):
hsa-miR-582-3p hsa-miR-144-3p hsa-miR-4644 hsa-miR-185-3p hsa-miR-4465 hsa-miR-141-3p hsa-miR-200a-3p hsa-miR-26a-2-3p hsa-miR-101-3p hsa-miR-26b-3p hsa-miR-1297 hsa-miR-4306 hsa-miR-137-3p
